# NEUROD6 (neuronal differentiation 6)

Organism: Homo sapiens
Source: ChEA3 tissue library, retina
Content: genes co-expressed with the factor in samples of this tissue

Co-expressed genes (300):
KRTAP4-1, OLIG3, TNXA, AMBN, OLIG1, GPR50, RP11-88I21.1, GFY, POU3F4, CABP7, CACNG6, TRPC5, THRB, GLRA4, IGFBPL1, NPFFR2, PHOX2A, EPHA7, CTD-2005D20.1, TMEM31, DBX1, DPP3P2, RP11-640I15.2, GNG8, NIFKP8,
OR8G3, SUSD2, VXN, RP11-561C5.1, SERPINI2, PCDHGB6, SSTR2, PCDHB2, RP11-366M4.19, NTS, GALP, KB-1125A3.13, SERAC1, CHRNA5, HOXB8, DLL3, CYP26A1, SOX21, HOXA1, RP11-580J4.1, RP11-290L1.6, HOXC4, EIF2AK3, HOXB1, FGF4,
RP11-746M1.2, SYT4, RP1-138B7.6, TRBV2, P2RX2, CIB4, SULT1E1, TRAV2, NXPH4, INSM1, ANO1, RCOR2, HMGN1P32, RP11-78F17.3, RP11-83M16.4, EGR2, AC018641.7, POM121L9P, ZHX1, STRADB, DLK1, SSX19P, REM2, RPL18P11, NPHS1,
NTF3, IGLJ5, PRKCG, SLC6A5, RP11-156J23.1, PFKFB4, AC090774.2, RND2, BTG2, SIM1, GRK3, ROBO2, PCDHB16, RP1-188K17.2, ACTRT2, IFNL2, IFT57, PPP1R17, DUXAP11, OLIG2, RP11-363G10.3, EIF3IP1, DPP10, RP1-73A14.2, CHODL,
CASP3, CDK5R1, SVBP, INS-IGF2, CTD-2206N4.1, H1-0, KIRREL2, AL109927.1, OR4G3P, TMEM132E, RPS27P1, GDPD1, NHLH1, CCDC183, PLP1, ARL5B, MRPL50P1, HRC, SIRT1, RSL24D1P5, LHX5, TRBV4-3, PAX7, TXNP4, PRDM1,
HMGN1P33, DUTP4, PHF21B, LMAN1, DEFB104A, MYCL, SCARB2, CHRNB4, INSIG2, GABBR2, ADAMTS20, RP11-392A14.9, GPC3, CLXN, BNIP3P19, IGKV2OR2-7, IGKV2OR2-7D, RP4-595K12.2, SCP2D1, ELOCP20, SHD, CTC-412M14.6, RP11-83M16.3, RP11-380I10.2, MROH4P,
TRIM62, RP11-350D17.3, FOXG1, CHRNA1, CSN1S1, PEG10, AC019178.3, MARK3, KDM3A, KHDC3L, TRHR, RP11-135M8__A.1, RYBP, SYNGR4, PLPPR4, PRODH2, TCEAL7, AF196972.4, MCC, ARSF, OTOF, ASNSP3, ING3, RP11-1006G14.3, SYT7,
TRAK2, CPXM1, C1orf52, RHOXF1P2, DCX, EVX2, RP11-344E13.1, RP13-585F24.1, ZBTB18, TCAF1, TLR9, SH2D3C, UBA5, BTF3L4, KLF13, OR7L1P, E2F6P4, LCA5, RP11-640N20.9, XCL1, RP11-958J22.2, PCDHA6, CBFA2T3, SSU72L3, C20orf96,
HMGN1P13, CTD-3187F8.12, KCNH6, DACH1, SKA2, SIGLEC28P, YWHAZ, ARMCX1, DCT, RP11-124G5.2, CILK1, OR4G1P, GUCY1A2, PBX2, BMPR1B, NKX6-1, BNIP3, TP53INP1, IGFBP2, HIC2, UBA2, SMIM22, SLC16A9, TMED10P2, UBE2V2,
OR8A3P, RNF38, DNM1P30, ARPP19, FAM162A, KIF12, SYK, CTD-2161E19.1, SINHCAF, PAGR1, CDRT15P2, ELAPOR2, CTD-2224J9.8, RERG, SLC22A23, GPR15, CDKN2AIP, LLNLF-191C12.1, ABC12-47964100C23.1, SRF, LBX1, TAF7, UBE2J1, SEPTIN14P8, MIB1,
SPTY2D1, RBP4, YPEL1, FGF19, TMEM167A, PRKRA, ZNF669, RCN2, CCDC6, LDLRAD3, KLHL15, PDK1, ZNF93, AZIN1, INSYN2A, EIF1B, CBX8, COG3, SH2D7, EIF3LP2, RTL4, TBC1D26, DEFB104B, CH17-8C20.5, EIF4BP1,
CLDN6, MYCLP1, HOXB9, KRTAP3-3, ARID3B, CPT1B, BCL7A, CDON, ZNF689, SMARCA5, CTPS2, RP3-423B22.5, RP11-115N12.1, NR1D2, PPP6C, PXT1, NPR2, HSF2, RBMX, RBM8A, DCTN4, STMN4, BMS1P13, MTMR6, KLF2P1
